Relations of Homo sapiens AKAP12 in curated interaction databases, through Pathway Commons

AKAP12 interacts with ABI1 (IntAct/BioGRID) [PMID 31980649]; ACADM (BioGRID) [PMID 35271311]; ACBD3 (BioGRID) [PMID 35831314]; ADRB2 (BioGRID/HPRD) [PMID 9880537, 11309381]; AIFM1 (IntAct/BioGRID) [PMID 29568061]; ANPEP (BioGRID) [PMID 34709727]; APEX1 (BIND) [PMID 15674341]; ARCN1 (BioGRID) [PMID 35831314]; ARF6 (BioGRID) [PMID 35844135]; ARFGEF1 (BioGRID) [PMID 35831314]; ARL13B (BioGRID) [PMID 35844135]; ARL14 (BioGRID) [PMID 35844135]; ARL15 (BioGRID) [PMID 35844135]; ARL4C (BioGRID) [PMID 35844135]; ATF2 (BIND) [PMID 15546613]; AXL (BioGRID) [PMID 35022314]; BAP1 (BioGRID) [PMID 35446349]; BRCA1 (BioGRID) [PMID 26831064]; C11orf52 (BioGRID) [PMID 34079125]; CASP9 (IntAct/BioGRID) [PMID 31980649]; CAV1 (BioGRID) [PMID 34079125]; CAV2 (IntAct/BioGRID) [PMID 31980649]; CDC42 (BioGRID) [PMID 31871319]; CDK1 (BioGRID) [PMID 23063527]; CEP250 (BioGRID) [PMID 23443559].
AKAP12 interacts with CEP290 (IntAct/BioGRID) [PMID 26638075]; CFTR (IntAct/BioGRID) [PMID 26618866, 36012204]; CHCHD4 (IntAct) [PMID 26387864]; CLDN4 (BioGRID) [PMID 36237976]; CTDP1 (IntAct/BioGRID) [PMID 31240132]; CTNNB1 (BIND/IntAct/BioGRID) [PMID 15735679, 20195357, 35271311]; DDX5 (BIND) [PMID 15660129]; DOK2 (IntAct/BioGRID) [PMID 31980649]; DYNC1H1 (BioGRID) [PMID 22863883]; DYNC1I2 (BioGRID) [PMID 22863883]; DYNC1LI1 (BioGRID) [PMID 22863883]; DYNLRB1 (BioGRID) [PMID 22863883]; DYRK2 (IntAct/BioGRID) [PMID 27173435]; E2F1 (BIND) [PMID 11799066, 11799067]; E2F4 (BIND) [PMID 11799066, 11799067, 15525513, 15782160]; EGFR (IntAct/BioGRID) [PMID 20029029, 31980649]; EID3 (BioGRID) [PMID 26186194, 33961781]; ELK4 (IntAct/BioGRID) [PMID 31980649]; EP300 (BIND) [PMID 11314031]; ERBB2 (IntAct/BioGRID) [PMID 31980649]; EZR (IntAct/BioGRID) [PMID 29568061, 34079125]; FBXO32 (BioGRID) [PMID 33462405]; FHL1 (IntAct/BioGRID) [PMID 21900206, 23414517, 35271311]; FLNA (BioGRID) [PMID 22863883]; FLOT1 (BioGRID) [PMID 34079125].
AKAP12 interacts with FOXO1 (BioGRID) [PMID 36964488]; GAPDH (BioGRID) [PMID 35271311]; GRB2 (IntAct/BioGRID) [PMID 31980649]; GRK2 (HPRD) [PMID 11309381]; H4C1 (BIND) [PMID 15688035]; H4C11 (BIND) [PMID 15688035]; H4C12 (BIND) [PMID 15688035]; H4C13 (BIND) [PMID 15688035]; H4C14 (BIND) [PMID 15688035]; H4C15 (BIND) [PMID 15688035]; H4C16 (BIND) [PMID 15688035]; H4C2 (BIND) [PMID 15688035]; H4C3 (BIND) [PMID 15688035]; H4C4 (BIND) [PMID 15688035]; H4C5 (BIND) [PMID 15688035]; H4C6 (BIND) [PMID 15688035]; H4C8 (BIND) [PMID 15688035]; H4C9 (BIND) [PMID 15688035]; HCK (IntAct/BioGRID) [PMID 31980649]; HDAC1 (BIND) [PMID 15674334]; HDAC6 (BioGRID) [PMID 36122629]; HRAS (IntAct) [PMID 30194290]; HSPA12A (BioGRID) [PMID 33957083, 33961781, 35271311]; HSPA12B (BioGRID) [PMID 33957083, 33961781]; HSPA8 (BioGRID) [PMID 32687490].
AKAP12 interacts with JUN (BIND) [PMID 15546613]; KBTBD4 (BioGRID) [PMID 33417871]; KCNK3 (IntAct) [PMID 36012204]; KDM5A (BIND) [PMID 15949438]; KIF3B (IntAct/BioGRID) [PMID 27173435]; KIF3C (IntAct/BioGRID) [PMID 27173435]; KRAS (IntAct/BioGRID) [PMID 30194290, 34079125]; LAMP1 (IntAct/BioGRID) [PMID 29568061, 34079125]; LAMP2 (BioGRID) [PMID 34079125]; LAMP3 (BioGRID) [PMID 34079125]; LDHA (BioGRID) [PMID 35271311]; LYN (BioGRID) [PMID 34079125]; MAP2K1 (IntAct/BioGRID) [PMID 31980649]; MAP2K3 (IntAct/BioGRID) [PMID 31980649]; MED1 (BIND) [PMID 15989967]; MED21 (BIND) [PMID 15989967]; MITF (BIND) [PMID 15716956]; MTOR (BioGRID) [PMID 35831314]; MYC (BIND) [PMID 15856024]; NAA40 (BioGRID) [PMID 33916271]; NECTIN2 (IntAct/BioGRID) [PMID 27173435]; NRAS (IntAct/BioGRID) [PMID 30194290]; NSDHL (BioGRID) [PMID 35271311]; OCLN (BioGRID) [PMID 34079125]; OFD1 (IntAct/BioGRID) [PMID 26638075].
AKAP12 interacts with ORC4 (BioGRID) [PMID 35271311]; PAK1 (IntAct/BioGRID) [PMID 31980649]; PAX3 (BIND) [PMID 15688035]; PDE4D (IntAct/BioGRID) [PMID 16642035]; PDPK1 (IntAct/BioGRID) [PMID 31980649]; PLEKHA4 (BioGRID) [PMID 31091453]; PLK1 (BioGRID) [PMID 23063527]; POLR2A (BIND) [PMID 15899964]; POLRMT (BIND) [PMID 16079853]; PPP4R3A (BioGRID) [PMID 35831314]; PRKACA (BioGRID) [PMID 35271311]; PRKAR1A (IntAct/BioGRID) [PMID 31980649]; PRKAR2A (IntAct/BioGRID/HPRD) [PMID 11316952, 16642035, 35271311]; PRKCA (IntAct/BioGRID/HPRD) [PMID 11316952, 31980649]; PRKCB (IntAct/BioGRID) [PMID 31980649]; PRKCE (IntAct/BioGRID) [PMID 31980649]; PRKD1 (IntAct/BioGRID) [PMID 31980649]; PRNP (BioGRID) [PMID 36543142]; PTEN (BioGRID) [PMID 26561776]; RAB11A (BioGRID) [PMID 34079125, 37232246]; RAB2A (IntAct/BioGRID) [PMID 26496610]; RAB35 (BioGRID) [PMID 34079125]; RAB5A (BioGRID) [PMID 34079125]; RAB7A (BioGRID) [PMID 34432599]; RAC1 (BioGRID) [PMID 31871319].
AKAP12 interacts with RAC2 (BioGRID) [PMID 31871319]; RAC3 (BioGRID) [PMID 31871319]; RASA1 (IntAct/BioGRID) [PMID 31980649]; RB1 (BIND) [PMID 15716956, 15949438]; RBL2 (BIND) [PMID 15525513, 15949438]; RHBDF2 (BioGRID) [PMID 31177093]; RHOA (BioGRID) [PMID 31871319]; RHOB (BioGRID) [PMID 34079125]; RHOBTB1 (BIND) [PMID 15949438]; RHOD (BioGRID) [PMID 31871319]; RHOF (BioGRID) [PMID 31871319]; RHOG (BioGRID) [PMID 31871319]; RHOH (BioGRID) [PMID 31871319]; RHOJ (BioGRID) [PMID 31871319]; RHOQ (BioGRID) [PMID 31871319]; RHOU (BioGRID) [PMID 31871319]; RIPK4 (IntAct/BioGRID) [PMID 26972000]; RND3 (BioGRID) [PMID 31871319]; SAMHD1 (IntAct/BioGRID) [PMID 26496610]; SAV1 (IntAct/BioGRID) [PMID 27173435]; SCLT1 (IntAct/BioGRID) [PMID 26638075]; SCO1 (IntAct/BioGRID) [PMID 29568061]; SFXN1 (IntAct/BioGRID) [PMID 29568061]; SGTB (IntAct/BioGRID) [PMID 26496610]; SH2D3C (IntAct/BioGRID) [PMID 31980649].
AKAP12 interacts with SH3GL3 (IntAct/BioGRID) [PMID 31980649]; SH3KBP1 (IntAct/BioGRID) [PMID 31980649]; SHC1 (IntAct/BioGRID) [PMID 31980649]; SIN3B (IntAct/BioGRID) [PMID 26496610]; SMARCA4 (BIND) [PMID 15780937]; SP1 (BIND) [PMID 11314031, 15674334]; SP3 (BIND) [PMID 11314031]; SPRTN (BioGRID) [PMID 23254330]; SRC (IntAct/BioGRID) [PMID 31980649]; STAU1 (BioGRID) [PMID 36232890]; STK4 (IntAct/BioGRID) [PMID 27173435]; STX6 (BioGRID) [PMID 34079125]; STX7 (BioGRID) [PMID 34079125]; TAF1 (BIND) [PMID 15899964]; TAF4B (BIND) [PMID 15601843]; TGOLN2 (IntAct/BioGRID) [PMID 29568061]; TOLLIP (BioGRID) [PMID 33545068]; TP53 (BIND/BioGRID) [PMID 15660129, 15674334, 15856012, 15989967, 16009130, 23443559]; TP63 (BIND) [PMID 15856012]; TP73 (BIND) [PMID 15856012, 15893728]; TRAP1 (BioGRID) [PMID 35271311]; TRIM14 (BioGRID) [PMID 29053956]; TRIM67 (BioGRID) [PMID 36215168]; TUBGCP3 (BioGRID) [PMID 23443559]; VIRMA (BioGRID) [PMID 29507755].
AKAP12 interacts with WDHD1 (BioGRID) [PMID 35831314]; XAB2 (BioGRID) [PMID 35831314]; ZBTB17 (BIND) [PMID 15856024, 16142238]; ZFPL1 (BioGRID) [PMID 34079125]; ZNF598 (BioGRID) [PMID 28685749].
AKAP12 is in a complex with PDE4D (CORUM) [PMID 16642035]; PRKACA (CORUM) [PMID 16642035].